Organism: Danio rerio
Source: FishEnrichr library Phenotype GeneRIF
Set type: genes linked to the term through PubMed papers that mention both

Genes (19):
192346, ctsk, fgf3, fgf8a, gcm2, gli1, gpc4, has2, hmgcs1, ihha, kif5ba, panx3, pth1a, ptk2ab, scfd1, shha, wls, wnt5b, wnt9a

Gene set: chondrocyte differentiation
